Organism: Homo sapiens
Source: Harmonizome dataset DisGeNET Gene-Disease Associations
Set type: disease
Association: gene-disease associations curated from genetic association studies
Measurement: genetic association by data aggregation from genome-wide association and other genetic association studies

Genes (47):
CALM1, CDK6, TNFRSF1B, WNK1, CEL, GFAP, IL6, TNF, TNC, MYD88, TNFRSF1A, GORASP1, NFKB1, CALM2, EPAS1, CD86, MSH6, NOS2, TGFB2, PPARG, RELA, ACAD8, CXCL1, YAP1, CD3E,
IL1B, IL10, CUX1, SRY, VEGFA, REL, CALM3, SYT1, RBM38, RBPJ, CEBPB, LGALS3BP, RUNX3, RAN, NOTCH1, TP53, IL2, IFNG, SEC14L2, BTK, MSH2, RELB

Gene set: Reticuloendotheliosis, X-Linked
Link: https://www.disgenet.org/browser/0/1/0/C0035288
